# FLI1 (Fli-1 proto-oncogene, ETS transcription factor) (part 2 of 10)

Organism: Homo sapiens
Source: GTRD 20.06
Method: at least one ChIP-seq meta-cluster of the factor in the promoter, -1000 to +100 bp from the transcription start site

Bound genes, continued:
PHOX2A PLA2G4A AC107398.3 RGS9BP SLCO5A1-AS1 MTHFD2 RPL6P26 ENSG00000234008 FNDC7 WDR37 STK11 BMPR1AP1 TEX261 INTS6 MPRIP PLPP3 GRIK1 SLC5A4-AS1 USP6NL-AS1 AL157817.1 NACC2 SLFNL1 ENSG00000229666 AP003774.1 HLCS
ENSG00000257336 TAF8 MIR190B PPP1R12C CD8A MYO18B KCNK4 CIMAP3 H2AC20 CCDC14 EPHA6 PPP1R14B NUDCD1 IQCH UBQLN2 LYZL6 PRKCZ HELB NGFR-AS1 PCDHGA4 VPS4A CHMP2B NLRP2 AL021408.1 ENSG00000224157
CATSPERQ FAM227B ENSG00000259664 NTAN1 RN7SL330P TUBB3 LGALS12 ENSG00000279781 CFAP90 TBC1D24 PDCD6 LINC01893 NKX3-1 PDIA5 DLK1 AC051619.7 ENSG00000281721 MTND4P12 FLNC-AS1 RASSF6 MT-CO3 AC097358.2 TULP2 ERO1B PRO1804
TRMT1 PTK2 LNCMB2 MIR759 PKN3 H3P41 ENSG00000267321 MRPL46 LINC01720 AL121906.1 ARPC2 LINC01486 SLC30A3 URGCP-MRPS24 LINC01376 ZSWIM4 ANKRD31 BAG1 ZKSCAN2-DT FGF22 DNHD1 TRGJP1 TRMT1L MT-ND4 SEH1L
VPS52 SLC25A10 ZNF570 SLC10A6 ENSG00000111850 ENSG00000237525 XYLT2 MID1 MRGPRX4 ZNF605 ENSG00000262810 EDEM3 PACRG FBRS WHR1 KMT5C DUSP9 SELENOV MRPL49 HSD17B7P2 TTC23L-AS1 SCARNA2 KLHL25P1 STAP2 NCKAP5
RNGTT PYCR1 POMGNT1 LOC105369167 PIK3IP1 RCE1 LDLRAD4 DIS3L FBXL19 ENSG00000251162 ENSG00000271119 AARS1 ENSG00000277324 LINC00853 AC140658.2 AC009262.1 PRKCA SPAG1 ENSG00000233405 PPT2 DEF8 SNORA11B IFI44L KMT2E DMD
RPS2P7 BEX3 RNU7-143P COMMD5P1 PRPS1 MARCHF6 ENSG00000252011 ZNRF3 RASSF1-AS1 GIMAP1 KIDINS220 BPGM CD82 SPATA6 ENSG00000267146 CNOT9 ENSG00000279886 AC093620.1 ACCSL ENSG00000254100 NHLH2 LINC01280 ENSG00000235072 ENSG00000279029 TNPO3P1
LARP1BP1 CRACR2B GRAP2 EPDR1 MIR4530 E2F8 ZNF345 TFPT MARCHF6-DT ZNF764 RPL15P11 BCKDK ENSG00000255300 LDLRAD4-AS1 MIR3154 LOC101929104 KLLN ENSG00000279040 HLA-B THOC7 PIWIL4 TVP23C-CDRT4 ENSG00000227817 SNORD70 ABCB8
LOC105370645 ENSG00000283277 TACR2 AC087741.1 NT5C1A CARMIL3 CEP19 AC139887.1 FAM228A PRICKLE1 LOC105371240 LOC124901449 SLC5A7 CCDC150 AC011498.3 PCDHGC4 SH3BP1 AMN P4HTM RNF103-CHMP3 MAT2A ZNF391 FFAR2 MAL TRAF3IP2-AS1
DRC4 ENSG00000258038 EPCAM ROCK1P1 PPAT MECOM ADAM3A ENSG00000266865 CALR3 PGGT1B PCAT7 TOMM6 SIRT4 RECK MGAT5B AC022164.1 ZSCAN26 LINC02537 AC116035.1 ENSG00000237530 PPP1R1B RNF222 AC092435.1 PPP1R42 SLC27A3
TIMM21 COX14 ENSG00000256982 ENSG00000279450 KANSL3 SLC5A5 ENSG00000159239 PGBD1 PCYOX1 HK2-DT LAMA4 LOC124901405 UBA6 RAC1P7 AL359237.1 ENSG00000228067 TNS4 MUC5AC P2RY1 YY1AP1 ENSG00000217372 OSMR DNAJC27-AS1 ENSG00000254271 AC011498.1
AC024614.1 ENSG00000278893 RNU6-602P NTN4 GYS1 ENSG00000234356 MYG1 CDK19 PTF1A AC007220.1 CENPI ENSG00000230910 MIR3936HG PUM2 AC000067.1 CGGBP1 FCGRT LY75 EXOSC2 RELL1 AC108472.1 AC011498.6 LRP11-AS1 ROBO2 AMZ2P1
MIR1302-5 LAMA5-AS1 TTYH3 DOT1L-AS1 CELSR2 NADK2 ENSG00000273485 ENSG00000248503 AC243585.1 GBP1 MICU2 KRT71 SYT9-AS1 AL360181.4 AC002480.4 SDF2 OR10AG1 HMGXB3 TNP2 PCDHGA10 H3C7 MIR181B2 COG3 PCSK2 PCDHB5
RNF217 MDM2 P2RY10 AL109914.1 ENSG00000250349 TUBB8P3 SGCE HLCS-AS1 ARHGEF38 CADM1 GOT1 ZMAT5 WDSUB1 ENSG00000217416 NDUFC2-KCTD14 PRSS21 ENSG00000279283 SERINC4 RPL10P4 VIPR2 ZNF347 MS4A15 LOC124903372 LRRC38 LOC101927572
LOC112268270 CTSK CEP128 ENSG00000231881 AC073842.1 LGR6 MYL6B ENSG00000167459 PCLO MBNL1-AS1 LINC03125 ENSG00000226756 ENSG00000280247 TYROBP HDAC11 ENSG00000230634 RTN4RL2 RPAP2 ARL4A AL354861.2 LOC101927993 HERC2 TFRC ZNF546 GINS2
RPS27P5 AKNAD1 FGF14 POSTN AL022157.1 ENSG00000283065 AC011445.2 ENSG00000253125 PRR23B DNAJC9-AS1 LOC101928008 SYVN1 GATA6-AS1 SNX5 DLG2 ENSG00000275515 SUMO4 RN7SL144P ZNF511 RBBP8-AS1 BHLHE40 ENSG00000218175 ATAD3C IDI2 RUFY2
ENSG00000256646 HOXC8 ENSG00000249240 ISY1-RAB43 MITD1 WDR87BP TSR3 MALSU1 ZBTB32 AP001025.1 RPL26L1 YOD1 ENSG00000280002 ENSG00000250400 LINC00463 DHX36 CCT5 ENSG00000283151 CALD1 CD2BP2 ENSG00000236591 ENSG00000240454 ANP32AP1 HERC1 INTS6-AS1
HMGB3 IGHV3-38 AC016831.1 SCGB3A1 SUN5 ZNF33A SNORD114-9 ENSG00000261242 ENSG00000255093 HMGN1P12 TRBV7-4 ENSG00000259544 LILRB3 ECI1 NAA60 GCNT2 ZNF783 TRAJ6 RNU6-7 AC093752.2 RPUSD3 TTC9-DT RNA5SP90 FER1L4 LINC00311
ENSG00000224273 HTR3B ZC2HC1C MMP1 N4BP2L2 KRT17P6 PKD2L2 CCDC28A-AS1 RYK AC137630.3 ENSG00000228917 STAT1 ALDOC LINC00323 REEP5 ENSG00000242915 CD244 CHPT1 AL033381.2 AL360268.1 RN7SL262P MYBL1 LIN7B DGKB MROH7
ENSG00000217746 PANK1-AS1 LINC01648 AL731577.2 PPIC SEPTIN6 GNAO1-DT SLC1A2 SPATC1 PRRX2 ALG13 NFYC DCP1B SCN3A ZNNT1 LINC02068 DCTN2 LINC02846 DYNLT2B KLF13 GNAO1 PRR22 GBA2 CD274 RNF175
LENG8 RNVU1-32 ATP5PDP1 DYNLT1 POLR2J HSPA13 COPS8 AC090970.2 RRBP1 ENSG00000223508 LMBRD2 RNU6-992P ENSG00000223841 UTRN CTIF LMO3 WDR89 SETDB2 ATP6V0A2 ENSG00000232725 ENSG00000255270 RPIA ENSG00000280194 POLN NUDT16L1
AL645941.3 LARS1 ELAVL4 AL133368.2 SEC23B LINC01391 RNU6-554P ENSG00000259786 ENSG00000249332 TCEAL4 TTC19 AC105390.1 TRUB2 ENSG00000231335 YTHDC1 NEIL3 OLMALINC SLC26A7 ZBTB20 MROH2B ENSG00000259700 CLPB GLIPR1L2 LINC03095 FAR2
PCDHB16 ENSG00000187653 PRL CDC50A SCAT2 AC091133.3 DIPK2A AC005618.2 CLBA1 TEDC2 ENSG00000279557 MIR338 ACSM1 ENSG00000235738 ENSG00000234494 ENSG00000274664 PPP1CA MIR3908 PRICKLE2 WSB2 ENSG00000205414 ENSG00000266256 ENSG00000277577 ENSG00000258623 CFAP99
STOML3 LINC02723 ENSG00000224466 ENSG00000248162 RPS6KA1 PFKP MIR4648 CA5BP1 ENSG00000255909 LINC01139 SEPTIN7P6 SAFB ULBP1 SLC26A1 ENSG00000263219 ENSG00000254114 ENSG00000243494 KRT78 MAGI1 ENSG00000274055 NINL DTWD1P1 ENSG00000254854 AL033528.2 CDK6-AS1
NHP2 NECAB1 NAA40 AHSA1 SCAND3 CIAO1 AC082650.1 PDZD8 SPECC1L-ADORA2A MDFI ENSG00000173366 RAD17 SLC75A1 RMI2 SS18L1 PARP11 ENSG00000232259 PCDHGB1 ENSG00000229598 TRBV20OR9-2 OGFR MRTFA CHCHD4 TM9SF2 ENSG00000279744
RNU7-124P ARL10 ENSG00000283653 ENSG00000234773 RNF168 HJV NPL RPN1 TRGV7 FPR1 USP16 ENSG00000236244 ENSG00000279076 MAGEB4 VDAC1 AC011337.1 PSG6 TXN2 ENSG00000213344 PLA2G4B SEMA6D HTR7P1 CELSR1 ASXL1 ZNF791
CHIC2 RNA5SP390 AC073862.1 ENSG00000276494 TM4SF19-AS1 ENSG00000235720 CECR3 AC092611.2 ENSG00000265015 ENSG00000267150 APH1B IBA57-DT KRT18P27 ENSG00000259054 EGFLAM-AS2 TRMT9B ATP5MG B4GALT2 ETNK1-DT ENSG00000269921 ENSG00000228118 ZFHX2 EP400 RPL26P29 AC004895.1
EPN3 PHACTR4 AL049870.3 ENSG00000239453 YIPF2 ENSG00000260101 ELK4 CD160 PLSCR2 TMX4 RIMKLB MIR548XHG AL049796.1 RPS6P24 BTG2 SNORD52 ENSG00000218027 LOC124904072 GLTPD2 VMAC FBXL6 RNU6-94P ENSG00000196826 RAB8A FUCA1
SPATA33 DNAJC21 AC026356.1 LINC03017 PAQR4 VIP EIF4A2P4 ENSG00000214439 ENSG00000258568 KIF22 LTBR TM4SF18-AS1 NPBWR2 NTMT1 QKI IFI27L1 ARHGAP6 CCDC43 RNF138 ENSG00000215811 ENSG00000250048 LOC124904686 CEP250 MIR4754 AL133268.3
LAX1 MAPT-IT1 GSTM1 AC016526.4 AC008743.1 LOC730098 ENSG00000264488 PKMYT1 SCAMP3 EEF1A1 NDUFA11 POLE2 ENSG00000144785 COX7C AC009118.2 AC092953.2 ENSG00000230091 LOC102723701 BACH2 SNX1 LINC02728 TOMM20L ATG101 AF067845.5 POU3F3
LOC124900522 RAB43 EIF4E SDR42E1 ZSCAN22 CDHR4 VPS18 SLC6A13 DPY19L1 TIMP2 CDCA7P1 ENSG00000260537 ENSG00000260173 ENSG00000283663 KRTAP1-1 UBE2E2-DT TTN AC084125.4 SNCA ADCK5 LDHAL6A CPM RN7SL446P KMT5AP2 TMOD3
RPL3P9 ERFE WDFY3 MIR135A2 MIR4482 ENSG00000236869 SMC4P1 ENSG00000272145 RNU6-570P ACOT1 TMEM151B ISG15 ZNF155 IL12A PPP1R1C ENSG00000242992 ERVMER34-1 ELAC1 MIR153-2 TRIM39 PCSK1 SERINC2 ENSG00000269385 CAMK1G LINC03013
ARHGEF16 NPR2 ENSG00000283133 GATA3 UBQLN1-AS1 RNF14P3 GRHL2 MIR7852 ENSG00000279344 NFS1 AL162430.2 DCAF7 AC008652.1 BLTP2 PSMD1 YEATS2 S100A5 ENSG00000279164 LINC02210-CRHR1 TRMT5 DPYSL3 AC104063.1 UBL5 ENSG00000227959 SPTSSB
LINC01152 SLC46A1 BROX ENSG00000225885 LINC02912 ENSG00000268729 PRTN3 ADARB1 CD53 ENSG00000278913 PANK2 ENSG00000272714 TRIM50 AL513218.1 IGFBP7 TOR2A EPB41L5 PHETA2 LUC7L SYNRG ENSG00000256379 MIR140 ZNF8-DT TLE1 ENSG00000249004
TMEM208 MPZL1 AC011500.3 H3-5 H2AJ DCAF4 ENSG00000274740 AC010913.1 MAPKAPK5-AS1 PUS7L GTF2E1 ENSG00000279353 ENSG00000245385 NDOR1 ENSG00000224916 KRTAP17-1 P3H1 ENSG00000185607 COG2 CERS6-AS1 LINC01864 TMTC1 SNORA24 UHRF1 TSLIG2
AL359643.2 ZRANB3 ENSG00000258570 RNU7-182P AL354836.1 TACR1 ENSG00000258256 PPIL2 MADD GMCL1P2 ENSG00000259341 AC097532.2 SFSWAP ENSG00000229358 ZNF143 AC069213.1 RPL12 RPS8 TBC1D2B MIR28 ENSG00000279771 AL133304.2 TRAF3IP2 RPL8P4 CELF5
CFL2 LOC100131496 STK40 AC007193.1 AC105275.2 MIR600HG TAF1A-AS1 MAGEL2 NELL1 C6orf89 ENTPD1-AS1 HMGN5 ANKRD26P3 RNF39 IGHD5-12 MS4A1 SLC40A1 CEP76 PRKDC KRT18P61 MANSC1 TRMT61B HYAL2 CCDC28A RFPL2
AC005225.2 ENSG00000270218 AC123595.2 MTHFR NTF4 ADNP2 ENSG00000261606 ZNF451 PGAM1 MIATNB AL031432.3 ENSG00000172974 EXD1 MADD-AS1 RORB ANKEF1 U62317.2 AC008667.3 AC012363.1 ENSG00000257433 ZNF473CR RNU4-37P ENSG00000244541 AC087501.3 SLC37A4
RPS7P1 SLC30A6 EFHB ANP32A ENSG00000267858 AC130456.4 SPRED2 TPRKB MBOAT4 RNU6-916P AC010547.2 H2BC18 BCL6 SLC35D4 GAU1 GREB1L ATOX1 PRDM16-DT H3P11 ENSG00000240219 HIF1A-AS3 EIF1AX LOC100128993 CPT2 SLPI
ENSG00000240790 COX5BP2 AF067845.1 ENSG00000255442 FOXK2 MAGED2 TCF19 MORN4 ENSG00000274396 ADA2 VPS26A LINC01567 WDR18 MTND4LP24 ENSG00000258941 ENSG00000230637 DNAJC3 ENSG00000235032 ENSG00000263125 BCL11B TBC1D15 SNORD4A SRSF12 AP2S1 USP53
TANC2 RPS4XP3 CNDP2 ZFP90 ZNF471 H2BC5 SNAI1 DNM1 RAB33B TOR1AIP1 ENSG00000206144 TMPRSS5 BCHE MST1R IRAK1 ENSG00000280132 ZFPM1-AS1 ANO2 ZNF70 RBM42 METTL1 LIPT2-AS1 Z97192.1 AGT ENSG00000254812
PPM1G ENSG00000265883 AC090948.2 RNU6-1233P MALRD1 DHRS1 LOC100129949 GOLGA5 ENSG00000237945 SAP18 AC083862.2 THBS4-AS1 AC120498.9 TFDP1 ENSG00000233347 ITGA9-AS1 PTMA RN7SL173P ENSG00000231210 ZNF777 LCE3A CCNO MDH1 ACP7 SLC16A3
CACNA1B ENSG00000256514 ARFGAP2 KCNA3 LOC100419700 ABCA2 LZTS1 LINC02552 DYNC1I2 ENSG00000240970 ENSG00000280316 OR2I1 ENSG00000267852 CPA5 ENSG00000245768 DPY19L2P2 ENSG00000246982 ZNF831 ETFA DDX60L ENSG00000182814 ENSG00000227262 C18orf63 SASH3 PLEKHA1
SLC22A23 MIR5787 AC074032.1 RAB20 POLM ENSG00000278862 NES NEBL AP001107.2 SH3RF3 FBXO33 ENSG00000259003 ZCCHC9 CPLX1 RTN4IP1 SDE2 ZNF160 ENSG00000230098 MAPRE1P3 CEMIP PHYH ENSG00000197182 PDE3B RN7SL88P ZNF594
PTCRA ENSG00000224066 DUSP12 KCNA2 AC114489.1 TRIM8 ENSG00000248587 H1-9P CETN3 MAP3K9 CACNG7 DGAT1 INSIG1 C2CD5 MAP9 MMADHC-DT GBP5 MAPKAPK3 CP ENSG00000237380 ENSG00000250099 ENSG00000275942 RBM24 ENSG00000220347 AL109811.4
MIR584 ENSG00000221514 ADCY6-DT LOC100271832 SPATA31G1 H2BC16P COPS7A EYA1 ENSG00000218536 IGHV3-52 KLK5 ENSG00000272894 ABCC13 ENSG00000241057 CCDC22 RLF FXYD1 CFAP58 SLC20A1 COX6CP5 ENSG00000267317 ENSG00000279611 PTPRT MYCBP2 LMTK2
ENSG00000229694 AC073283.2 SLITRK1 ENSG00000252850 ENSG00000183308 FAM78A ENSG00000248347 LOC107984643 SDHAP4 KLHL7 AIMP1 ARSA WNK3 KPTN PRP4K LOC100418723 AP001880.2 LINC02953 HMGN1P5 ENSG00000277782 TLE6 CHST4 RPL12P43 ALMS1 GPC6
ENSG00000187536 SLC25A21 ENSG00000271180 ENSG00000259464 CCDC77 LZTS3 SNX18 CYBA SLC6A12 BTG3-AS1 AL020994.1 CFAP65 KHDC1 CPNE5 BSN HMGN1P32 AC034114.2 ENSG00000281741 RNU6-244P HSD11B1L DAND5 NDUFB2P1 AC091153.2 ANXA5 CALHM2
COMMD5 ENSG00000176912 DHODH ENSG00000237389 KRR1 OR2D2 LRRC15 GNAS-AS1 APOBR ENSG00000231032 ZNF280A ENSG00000205794 ZNF699 LINC03052 TRCR1 ENSG00000261067 NAMPTP1 CALCR SNORA40 TSPAN19 PCYT1A AKR1C2 GALNT7 ENSG00000242598 ENSG00000258048
SLIRP ENSG00000255807 ENSG00000234352 ENSG00000213368 KARS1P2 MAN2A2 ENSG00000258463 FAM162B GPR150 RNF183 AC027801.3 MEIS1-AS2 LSM5 RN7SL63P ENSG00000227078 ENSG00000221857 ENSG00000253410 GDF5 ADAM10 AC027682.4 AL359878.1 MIR3909 ZNF732 AP000786.1 CCDC13
PGAP6 AC105020.1 PLTP ENSG00000215154 CES2 BIVM BRICD5 MCTS1 AC145285.6 FUT7 CPE ENSG00000255311 SEC61A2 AC138956.2 PLA1A CCDC91 LYVE1 FAM86C1P GMPR2 ZNF134 PMP22 C3P1 CELF1 LAMC1 RNU4-58P
SYNGR2 TMEM277P CACYBPP3 AC007601.2 MPHOSPH10 PROSER2-AS1 CIMAP1D C8orf33 RBM33 TNIP1 SLC16A9 ACTR3P2 AC211476.2 LRRC75A ENSG00000206145 SMARCD3 SARDH LINC01465 LINC01053 LINC02590 DOCK7 YBX1 ENSG00000244273 PRR29 OR4F13P
CAB39 KLHL9 PEG10 GPRIN3 MIR433 BAD COPG1 ENSG00000225142 CPSF4 LAMTOR3 SGCB ZNF418 GSK3B-DT RNU6-246P TOP2B VPS9D1 MED29 ZNF346 SNORD65 AC007952.6 TALDO1 ZNF318 ENSG00000253100 LOC101927588 PLEKHM3
RAB12 MHENCR LRP12 MIR208A NAXD ENSG00000261559 DCLRE1A RTEL1-TNFRSF6B ENSG00000258402 RN7SKP19 SRPK2P1 SPIN4 PPP1R26-AS1 RGMB C10orf55 AC013549.3 CHILL1 LINC02731 YWHAQ AL355001.2 COPS3 RN7SL698P RNA5SP190 INSYN2B CCAR2
ENSG00000250244 TM2D2 TMEM200B ENSG00000233073 AP000757.2 RN7SKP130 AL596188.1 DDX60 NLGN2 ANKRD40 E2F5 ENSG00000280248 BDP1 RBM45 NIPAL3 TCIRG1 NUDT9 CCDC9B YBEY AGRN AC093512.1 WT1-AS IDH3A ENSG00000233825 LOC102724023
ICAM5 ST6GALNAC4 PFN2 RN7SL1 ENSG00000251161 RNA5SP89 TMEM161A AC004597.1 MED25 H2AX MDGA2 OSGIN1 C3orf85 PIGG POLR1A ENSG00000250666 VN2R19P CSTF2T IGFBPL1 ENSG00000115239 GTSF1 UBAP1L ENSG00000279569 ENSG00000275414 H2AC9P
ENSG00000204403 ENSG00000242527 RTN4 ENSG00000246877 AC024560.1 FILIP1L RPF1 RNA5SP411 ENSG00000279089 ZCCHC17 ARID1A STUM PDE3A RAB13 DTX3L MRPL4 TRA2A PTGS1 LINC02280 ARL8BP1 CCDC140 NAA16 ZSCAN9 ENSG00000272762 COPS6
ENSG00000272994 GPX3 AC011389.2 AL139246.5 LOC101928389 ENSG00000197912 AC006449.6 KIF3A ENSG00000215785 LINC00460 FPR2 GGPS1 ACTBP14 STX1A AC112236.2 LDAF1 AC068473.5 TNPO3 RPS27A NUDT17 MTFR2 C1orf54 YJEFN3 ZMYM6 SOX10
AL136985.2 SOCS4 PCIF1 FXYD6-AS1 GJD2 CDK20 CATSPER2 AL356309.1 GPR35 MARS1 RNA5SP463 TMEM221 SAYSD1 AC002456.1 CNIH2 ENSG00000228283 MAG LINC03014 TUBB4B ENSG00000265118 RXFP4 OCIAD2 LTK UTP15 MTCP1
TSEN15 TRPC3 SMPD4 PPP3CB GPRC5C ELAVL1 CLDN19 STYK1 GNA15-DT FKBP10 AC012564.1 LRRC78P SNAP47 ENSG00000229511 HTR4 ENSG00000225259 FANK1-AS1 VASP ZNF607 MAP1LC3A ENSG00000228974 COXFA4 SPSB3 ENSG00000271918 MIR3180-4
RN7SL108P TBC1D30 COA1 ZC3H15 AC111170.1 AC011601.1 PDHB HORMAD2 ZNF273 NIF3L1 PLD6 ENSG00000245662 DHRS7B AKT1 KIF14 FKBP15 FBXO38 AC090150.2 ENSG00000248235 SPINT1-AS1 RRAGB RNU4-2 SLC25A14 CAPN5 RPLP2
RAB25 YBX2 DYDC2 CCT8P1 ELF4 RUFY1 ENSG00000220204 FBXO39 ENSG00000233045 FBXO42 LINC00687 ENSG00000274922 AC011468.5 ENSG00000266501 SNORD42B C1QTNF8 CSRP1-AS1 ENSG00000253633 AP001178.1 RHOF AC133539.1 CIDEB AC020891.2 DGUOK-AS1 DIPK1C
ENSG00000256351 MBP HSCB MIR4265 POLR2C AC009806.1 RN7SL382P GNG5 DEFB109F LOC105374235 ENSG00000223599 OLA1P2 BOLA2P2 NR2C2AP TMEM63B EDIL3-DT EPM2AIP1 ZNF223 FTLP13 AC090409.2 NDUFAF3 TM2D1 NFE2L1-DT ENSG00000265008 AIF1L
ENSG00000271048 MIR942 CPN2 AL121580.1 ENSG00000267287 OAT LNCMB1 MOGS ENSG00000278324 PXYLP1 PEBP4 SLC25A25 RNU2-56P COMP CD33 LOC283683 SUGCT ENSG00000268858 ENSG00000242358 MIR4289 MROCKI ENSG00000259924 MIR153-1 GLIS2 HDDC3
GATC SBNO1-AS1 LINC02226 AC025442.1 MRPS27 SNAPC3 ENSG00000259339 DBN1 LSR MRGPRF AC092944.1 FAM151B ARHGAP24 FNDC10 ENSG00000232736 HAS2 LSM4 RPS6KA6 ENSG00000229249 SCG5 RGS12 ENSG00000278708 PPP2R5B KRTAP5-2 MCU
TBC1D20 ENSG00000214106 NDUFB4 ENSG00000259215 AC011461.1 RHOXF1P2 FKBP1B KPNA2 FTSJ3 GS1-204I12.4 MIR6765 TTC39A LOC729654 LOC124904582 INAFM1 ENSG00000283396 TRBV6-1 BICRA-AS2 GPX2 LITAF ENSG00000243044 MRPL10 PNMA8A ENSG00000259512 CLGN
CYP2A7P1 NLGN4Y OAS1 HAL AC115618.1 C12orf75 CEP55 HOXD4 MESP1 G2E3-AS1 CREB3L2 NDUFV3 RBL2 ZNF600 AC108002.1 AC006299.1 ENSG00000230931 PPIAP46 DDX31 SUMO2P12 THEM5 TCAF1 ENSG00000205488 CCDC9 ENSG00000248705
LOC107985122 PDE4B AC017104.3 IGF1 ELOVL5 MINPP1 HDAC10 LINC00926 RPL26P8 AC093523.1 DPH1 LRIF1 AP003123.1 GREB1L-DT ENSG00000238166 TRAV27 ZFHX4-AS1 KLHL21 CDH11 LINC02363 ENSG00000243974 ENSG00000268088 LINC01502 MT-CO1 AC134508.1
HLTF-AS1 MRC1 MRPL39 CHAMP1 AL162426.1 MARCHF2 ARL2BP ARMC9 ENSG00000250770 TRIO ENSG00000279326 ENSG00000257599 HOXC-AS2 IL19 IFIH1 FASTKD2 RN7SL555P TFAP2E SUGT1 ENSG00000280129 CDC34 RELB OSGEPL1-AS1 ZNF706 RNA5SP362
ENSG00000267654 MIP BNIP3P8 TIMM29 TSLP AC008734.1 ENSG00000251108 GTF2A1-AS1 ENSG00000213461 PTGFR AKAP12 EIF4G3 AP000265.1 ATG4C LOC124903031 AC083843.2 ENSG00000237126 CSMD3 PREPL TBATA SLCO2B1 KLK4 SELPLG RNU6-1226P AL049780.2
AC078828.1 RNU7-45P DDX46 CERS5 IST1 MIR7156 RPRD1A ADPRHL1 SAPCD1 SACK1A ENSG00000267265 LIMS1-AS1 TMEM115 FGD2 CLUHP5 SENP8 AC006041.1 GALC AK9 ENSG00000230769 IGKV2-24 ENSG00000232265 GPR137C MCF2L2 ZBTB9
RAB42 CCDC126 RTF2 MIR199A2 ALDOA CALM3 SLC9A8 ENSG00000231471 LOXL1-AS1 TRAV34 PFKP-DT ENSG00000267717 PCDH10 LINC01435 ENSG00000259592 IFITM1 MYO3B-AS1 ENSG00000229299 LOC124903931 ELOVL1 HM13-IT1 AC012065.1 ENSG00000232445 AC084346.1 PALM2
RNU6-1125P MT-CO2 MIR5089 H2AC11 AC096736.3 TRBC2 RANBP3 CD109 AC006974.1 WASHC3 BOLA1 AC245884.8 CHFR LPCAT1 CAPG LMAN2 RABGEF1 CACUL1 ZNF41 TIMM44 ALDH2 ENSG00000257718 LOC101927708 CSF1 ANKRD44
RNASET2 LIMK1 ENSG00000217488 ARL8B AFG2A LINC02742 SOX21 AP001458.1 TMEM234 PALM3 ENSG00000230037 ENSG00000259363 ENSG00000230621 ZFR2 KL USP46 ENSG00000246451 XRCC1 VPS35 ENSG00000145075 ENSG00000257497 SCFD1 EEFSEC TMEM151A OTUB2
AL162274.2 DNAJB9 CLDND1-AS1 STX6 PPCS GPR20 ENSG00000198923 ATP5MC3 CSMD2-AS1 NPC1L1 BRF2 SEC23A UQCRC1 RUVBL2P1 ZNF81 SLC25A24 TMEM223 MSH5-SAPCD1 SNORD114-29 TCP10L PVT1 LOC124900537 AC135050.5 ZNF420 AC080188.1
RN7SL832P LRRC34 SNORA1 PACS1 PJA1 RNU6-724P RNF40 RAD51C SLC12A7 IGSF8 RNA5SP328 CD24 PAN3 SMBD1P ENSG00000236090 LRRC42 ENSG00000267047 MNX1-AS2 SUSD5 AL117328.2 KCNE2 AL033543.1 CRYBB1 C5orf47 ENSG00000251461
ENSG00000230955 ANKS3 OR2T8 AC011524.1 COX8A CDPF1 ZCCHC2 ENSG00000228667 HEXD AC106871.1 ENSG00000255105 EEF1B2P6 AC007731.3 ENSG00000262001 YEATS4 ANKRD17-DT GSK3B CHMP3-AS1 CDAN1 LOC124900277 HMBOX1 PARVG ENSG00000174840 MMACHC AC027243.2
LOC105379327 SCN4B PGM1 GOLGA1 PSPC1 ENSG00000225585 SAXO6 RGS11 FGFR4 RRAS2 GSDME ZNF195 SACK1G CIRSR FGR MIR3973 MAK16 ZNF417 SNORD14E CWF19L2 AC064836.2 PMS2 AL589923.1 SLC26A9 LINC01215
EI24P6 TIAM1 FAM219A SLC24A5 ENSG00000275406 CDKN2B DLX6 SEPTIN7P1 SPON1 TULP1 ENSG00000242337 GAPDH ATR LOC101927259 FZD6 ENSG00000228801 ENSG00000278275 DHRS4-AS1 ENSG00000258774 LRRC73 TRPM3 GPR37L1 IFT70A AC084291.1 LOC101928295
PRR29-AS1 CIAO3 GIRGL FAM25EP AC104623.1 AFDN RPS2P18 ITGBL1 TFE3 ENSG00000235035 AC023347.1 NRXN2 MARCO ATXN2L ENSG00000280153 FSD1 CLUH ENSG00000278448 MIR599 LMO7 AC007950.1 DCSTAMP CEP57L1 OTUB1 AC004877.1
RASSF8 ZFP1 MIR493 ENSG00000204429 ENSG00000251445 IFNGR2 ENSG00000250129 ENSG00000226072 RRAGD LARP7P4 RTCB LOC105371430 NATD1 RPSA CSNK1D RNA5SP278 GARIN2 USP11 LINC01285 LINC00652 ENSG00000232480 AC006460.1 SP140 ENSG00000270780 LINC01352
IFI44 CDK4 MYO1B-AS1 AL356481.3 MARF1 CORIN-AS1 ADGRG6 ENSG00000272446 CRTC2 SMURF1 AADAT ENSG00000217120 TBX15 CFAP69P1 ENSG00000237352 VTA1 PTRHD1 TSC22D3 ENSG00000233583 REG4 RDH12 NREP MCMBP ENSG00000255508 NUF2
ENSG00000258595 RBM48 AC099788.1 AC087241.4 ENSG00000215380 RDH13 MIR138-1 GIPC3 APEX2 TMEM9 ENSG00000267519 ADGRB3 ZFAND3 ISOC1 MRPS5 GAS5 ENSG00000253618 IQCK-AS1 ENSG00000215477 ZHX2 AC010205.1 C3orf38 MIR3188 ZNF766 RABIF
ENSG00000232903 SRPK1 SUMF2 CKB RAB8B ENSG00000249755 ENSG00000265946 LATS1 SNRNP48 ARNT2-AS3 IGLV6-57 KILH AC005779.2 FAM199X S100A10 ENSG00000237072 MAP7 CLPTM1 ATP5MFP1 PIK3C2G MGLL MXI1 TFF1 EPC2 ENSG00000236677
ENSG00000250322 NEMP1 ADAM23 DCUN1D1 ENSG00000242797 SLC4A10 ENSG00000268266 ENSG00000272346 MT1JP AGBL5-AS1 AC108673.2 UCP2 RAB5IF SSU72P1 ENSG00000272442 STX19 TRIL LINC02517 IGFL1 CHN1 PROSER2 RN7SL842P NDUFA6-DT CNIH4 DOHH
ENSG00000205464 SAMM50 AS3MT MROH8 ENSG00000267325 ESYT2 MIR202HG MTCH1 MED8 ACP1 AC097724.1 ENSG00000222974 PSKH2 MIR3166 SLC6A11 ZNF518B PCAT19 LINC02393 WDFY4 AC123912.4 ENSG00000283511 ENSG00000236160 SLC20A2 ANAPC10 HHLA2
MIR4659B ENSG00000272166 RNU1-73P ZDHHC7 COPS5P2 STARD9 RNU6-917P FANCB SNORD32A ENSG00000272663 PIGT ENSG00000269153 GLTC1 AC079031.1 PPP5D1P ENSG00000279152 RPLP0P12 KCTD13 CEACAM16 CHRAC1 PRKAR1B-AS1 ENSG00000220291 ENSG00000235081 SCML2 CHD9
CYP2AB1P LOC105377203 ENSG00000231976 CFAP65-AS1 POLR1B KLK2 RADX FRMD6-AS1 AC005324.5 ANKRD36BP2 PGM2 ENSG00000258011 LANCL2 MICU1 AC006238.1 CSTF3 ZNF175 CHRNA6 KLHL18 LOC105375344 AC073316.2 PDE4C SLC24A3 GALNT12 OOSP4B
TEX14BP CXXC5 AP005264.3 TRNP1 ENSG00000279504 ANKFN1 CUL5 LINC02464 RCAN1 SNAPC5 RHEB STAT5B AC022915.3 GJA4 ENSG00000225671 SENP3 CDH8 AC079610.2 SMPD4BP AVIL CXorf58 B3GNT2 AC008667.4 SCNN1D CMC1
UQCRB LINC01168 AP000350.5 AP001189.4 RPS2P40 FAHD1 LMO2 BMS1P4-AGAP5 SLC67A2 SNORA71E SEC63 SRPK3 ENSG00000260861 DPH6-DT NFKBIA MRPS14 AL135746.1 SH3BGRL MMP3 BMP7 GPR155 ENSG00000256774 HSP90AB7P ARSL BEND3
ENSG00000271100 AC114956.3 AP005131.3 ENSG00000247844 MIR567 ENSG00000272273 DRC5 ENSG00000260806 RNU6-767P POLR2M PPM1M MIIP CHAT UXS1 HCG25 LST1 ACO2 FBXO30 MED7 DSCC1 SCARNA20 SLC25A1 RN7SKP11 PRSS29P NEGR1
HRK INF2 ENSG00000231243 POLR3H PABPC1 AC009495.3 TSNARE1 NLGN1-AS1 CYP20A1 RASSF8-AS1 AC244034.2 AL353614.1 TP53RK EVL LINC01692 KRT15 SOX11 AC128685.1 LINC01782 JMJD8 ING5 MEF2C-AS2 ENSG00000282774 ANKRA2 CLDN11
SSPN-AS1 ZFYVE16 HOXC12 SNURF ALPK3 LRRC46 TMEM218 RPS6KB1 SAMTOR RPS2P52 ERH MS4A7 COMTD1 YWHAH-AS1 PDSS2 NCOR2 DLEC1 AC018761.3 SNORD117 LINC01300 RPH3AL ENSG00000273112 CTNNA1-AS1 AC099681.3 RARS1
ENSG00000257355 COX6C SNORD27 UNC5A SDC2 RNU5F-1 AL050344.1 ERAP1 ZNF74 LRRC70 AC105389.1 LINC00940 CAPZA2 VPS45 ENSG00000257052 RPS2P34 COPS4 ENSG00000219926 SPTBN2 EPHX2 UQCRHL RC3H1-DT FTH1 CHST6 STEEP1
BHLHE40-AS1 ENSG00000229758 AC107294.1 PATJ UBL7-DT ENSG00000174678 RNU4-82P RN7SL381P KLRC3 SCARA5 ENSG00000260081 SLC30A8 ZNF747-DT MTO1 AL513348.1 CDH3 AC069437.1 AL359258.2 ENSG00000225746 SIRAL2 ENSG00000280091 CFAP44 ENSG00000279637 TRBV21-1 ZNRF1
TMEM116 OAZ3 PTGES3L ENSG00000227468 AL118508.2 LL22NC03-13G6.2 CTXND2 ENSG00000275645 ENSG00000228814 RNA5SP112 CXCL13 NARF WDR53 ENSG00000255900 IGSF9 LINC02205 ZDHHC4 SERPINF1 AL450263.1 DEPDC4 ENSG00000144455 LINC03106 TRIM56 ZRANB2 AC024451.4
MT-TH SORCS3 AL035425.2 API5 MIR495 CEP164 AC106028.2 ZNF567 ENSG00000236327 AL132712.1 MIR6777 PIR LOC102724849 LOC124905293 MIR4531 S100A7P1 TET3 MIRLET7IHG AL121895.2 YWHAZ RNASEL TRAV32 ITPR1-DT ASTN1 ENPP7
KLK6 TRAV24 TOLLIP-DT MAST4 ENSG00000235424 AC005920.4 AC005519.1 ENSG00000272459 RNU5A-8P TRAF2 ENSG00000261485 ALG14 PTX4 ZNF438 ADAP1 EAF2 NDFIP2-AS1 NGB LINC02392 ELP4 ENSG00000280419 RNA5SP400 AC005523.1 ITGAV TENT4A
ENSG00000228459 IQCF5-AS1 NIPAL2 YAP1 MIR4279 AL031665.2 ENSG00000255254 MIR1284 HOXB8 AC097716.1 PTPN21 NOVA2 DNAJC25 ENSG00000278045 LRRC8A ENSG00000276431 ENSG00000232793 AMIGO3 LOC124907880 CR1 ACVR2A ADAM7-AS2 NOA1 SH2D4B AC009065.6
ZBTB41 ENSG00000279063 KBTBD6 CR559946.1 TEX2 UBE2M MYO3A LOC101929657 PIGA RETREG1 LINC02201 PDLIM4 TRIM69 ENSG00000237980 ENSG00000254479 PCDHA13 IFT20 AC098828.2 LOC101927269 ENSG00000258665 MBNL1 MIR1302-7 IER5L MIR6504 ARHGEF10
MIR4293 ENSG00000260584 TRBV6-6 ENSG00000269388 DIP2C EML4-AS1 SSU72-AS1 RNF151 MAPKAPK5 PIP4P2 LINC01788 PLA2G4D LOC124903852 ENSG00000275361 STARD3NL AC106789.1 ENSG00000271482 ENSG00000266296 ENSG00000269321 ATP6V0D2 SUPT16HP1 HROB TMPRSS6 ENSG00000278966 H2BC7
ENSG00000276958 ZNF229 ENSG00000260036 DAPK1-IT1 BRINP3-DT THBS3-AS1 FARP1 MIR5088 LOC105371773 SGK2 COPE GSS RNU6-386P PHF19 LINC02383 FAM107A B3GAT1 CORO1C PITPNB RPSAP11 FAM133B USP4 MIR125A LOC284798 TRAJ35
CTXND1 ADAMTS9 LOC124900212 GHRHR GALNT14 ENSG00000259953 ENSG00000270347 KANK3 ATG4A HPS1 RBM5 ENSG00000228125 RORC HSPE1P22 OR1X1P PRSS30P RCAN3 MALAT1 AL139099.4 GCAT ENSG00000260702 TPSAB1 ENSG00000279227 AC091179.1 BSCL2
KLRC1 GCSH CARS1 SCAMP4 ENSG00000226747 CISH NAV3 ENSG00000254192 AC116036.2 ENSG00000254687 TAF6 ENSG00000249307 AC012615.5 DSEL STARD8 GNL3 RPL30 TMEM121 ENSG00000228065 PPIAP76 ATP6V0E1 ENSG00000240761 LINC01750 NTHL1 LAMP5-AS1
LINC02761 ENSG00000225193 ENSG00000279583 GSPT1 CSNK1A1 AL359232.1 GPATCH3 C12orf43 LSM2P1 AC009720.1 AP5B1 MRPS9 LOC100133252 SNX33 LINC00958 AP000808.1 RASL12 STARD3 HMGB3P6 ENSG00000255835 RNA5SP76 CCL3-AS1 AL355482.1 ARID4A AF127936.1
ENSG00000263963 TC2N RNF224 LRRC3-DT AL135878.1 SMIM10L2B CNKSR1 AL450992.1 ZNF548 JAKMIP1-DT FNIP2 NME5 ZNF84 C10orf90 MBOAT2 ENSG00000270405 LINC03235 MEPCE OR1X5P AC051619.4 ARHGAP1 ZNF565 PSTPIP2 RNU6-507P MPP4
PCK2 RNU6-288P CLEC4A ENSG00000259917 PYY2 ENSG00000158169 RNU6-998P RNF213-AS1 ENSG00000255595 RDH5 RHBDF2 PPP6R2 CWC25 ENSG00000266003 KCNJ15 ENSG00000264431 ABRAXAS2 NFIX WDR12 NTN5 PDGFA ENSG00000258655 ARF1 CRY1 RPS15AP1
SNORD1A AC027688.1 BANP PPARG LGI3 AP2B1P1 GOLGB1 MINDY2-DT ENSG00000258653 NOL8 DNAJB6P1 SELENOM RPL21P122 ENSG00000258271 COL2A1 OTOF DNASE2B AC133644.2 SDHA ARFGEF1 MIR762 SEC61A1 TACC2 AL035420.3 PDZD7
LOC124900558 TH2LCRR LOC124900346 GJC3 AC008738.3 AIG1 SDK2 AL450469.1 ENSG00000211808 NECTIN4 ENSG00000254502 BUD13-DT FAT4 LOC107986448 VMA12 SLC25A53 ENSG00000205361 PITX1 LGALS1 AL158152.2 LOC102546299 ENSG00000236382 ASB10 UTP4 RMC1
MT-TL1 MYL6 LOC101929494 MIR505 SLC9A9 NEUROG2-AS1 PROB1 ENSG00000230309 MISP3 ENSG00000272523 CLEC4D ENSG00000267142 NDUFB2 ZC3H10 SCTR NQO2-AS1 STC2 ZNF431 HHIP BAG6 LOC105372430 AC010463.3 PLP2 RNU2-37P ZNF433
LOC105372295 CCDC177 CCDC34 RUVBL1-AS1 LOC388282 TMEM233 MIR621 ZBTB22 MLLT10 RN7SKP61 CDC37 AC092067.1 YBX1P7 ENSG00000258300 ENSG00000228322 AL137784.2 ENSG00000259397 AURKBP1 GNMT AC133552.5 TSTD1 ZNF224 COX16 DDX52 ZFP91
AC016717.1 NEDD4 RNU2-63P ENSG00000224886 ENSG00000271202 RPS6KA3 PRIMA1 CYFIP2 MINK1 FABP3 FAM186A ENSG00000283528 CRABP1 ENSG00000274154 PCCA FAM174C ZNF542P MRGBP ENSG00000218418 ENSG00000257878 SETD5 GLMN LIPA LIPC-AS1 ENSG00000273750
DBR1 TVP23C ZNF768 LINC00351 RNU6-853P ENSG00000231228 COL24A1 SLC37A3 OVOL2 RAB3GAP2 GPR146 KRT27 KRT32 AL596247.1 INTS3 LRATD1 DHRS4L2 AJ009632.1 STIMATE-MUSTN1 LOC124904963 LYRM4 ENSG00000231369 DACT1 MYH3 FBXL3
TTLL9 RNU11-5P ENSG00000277357 FTO GNRHR2 AC069366.2 MIR6726 MMD PKD1-AS1 ENSG00000277981 DHCR24 MORC2-AS1 AC007014.1 ENSG00000169093 CBLN2 DOK5 MTF1 LINC02642 ENSG00000249287 AC005280.1 ENSG00000266891 DERA DCLK1 LRRC32-AS1 ENSG00000271109
MIR378F ENSG00000259424 ENSG00000215353 AL645608.1 ENSG00000272662 ENSG00000234168 TTC33 SPIRE2 EMC3 PSMA5 LINC01944 SPTBN1 LOC105371046 CCL2 AC020661.2 CRNKL1 SELENOI RAB30-DT RAB3B LOC124900431 ENSG00000226389 MDFIC AL844908.2 LINC02404 AC078802.1
AC022784.2 AC008522.1 UCHL5 AL662844.4 DCAF8 ENSG00000283155 C12orf75-AS1 LRRC25 BEAN1 AC010719.1 ZNF485 ENSG00000183674 ZNF274 TCP1P3 LOC102724087 ENSG00000242387 HAND2 OTUD4 VSTM2L CDH1 RSAD1 FBXO32 PPM1B ENSG00000279243 HSPA4
CACNA1G AC084262.1 PDE6D COL25A1-DT ENSG00000228236 RTL8C LOC124902108 SIGLEC15 ENSG00000237810 ENSG00000213133 LINC01605 MPDU1-AS1 GSDMA ENSG00000279035 BUB1B DPYS GRN AL157392.4 ENSG00000255585 KLHDC3 NT5DC4 ENSG00000265031 YARS1 RAD51B ENSG00000278333
ENSG00000253712 QTRT2 LAMTOR2 NMBR DNASE1L1 AC093833.1 PTGER4P2-CDK2AP2P2 PSMA1 ASB15-AS1 CHST5 CACNA1G-AS1 AL731566.3 CFAP36 TTC32 CDC7 ENSG00000254483 SLC39A10 ZXDC ENSG00000259983 ENSG00000261635 KIZ RN7SL665P RNASEK-C17orf49 ATP7A TMEM198B
ENO3 CMC4 SOX2 C2orf92 AC062020.1 AC005562.1 KIAA1191 ENSG00000111671 RARA C4BPAP2 LOC100421173 ADARB2 CWC22 ANKRD55-AS1 R3HDM2 GEMIN4 TTC39C-AS1 NPFFR1 ENSG00000253330 ADAD2-AS1 TRAV33 RPP30 ENSG00000235013 KRT18P29 ENSG00000235010
